Organism: Dictyostelium discoideum
Source: Gene Ontology annotations
Aspect: cellular component
Evidence codes: IBA biological aspect of ancestor; IEA electronic annotation; ISS sequence or structural similarity

Genes annotated directly (4):
- DDB_G0289415 (hypothetical protein): part of, IEA
- rrs1 (ribosome biogenesis regulatory protein): part of, ISS; IBA
- wdr12 (NLE domain-containing protein): part of, IEA
- DDB_G0281839 (BOP1, N-terminal domain-containing protein): part of, IBA; IEA

Genes annotated directly: part of, IBA (14):
- bxdc5 (brix domain-containing protein)
- DDB_G0272090 (hypothetical protein)
- DDB_G0272686 (hypothetical protein)
- DDB_G0279835 (hypothetical protein)
- DDB_G0284817 (hypothetical protein)
- DDB_G0290029 (C2H2-type zinc finger-containing protein)
- DDB_G0290031 (hypothetical protein)
- DDB_G0290555 (WD40 repeat-containing protein)
- fsjC (rRNA methyltransferase)
- helA (hypothetical protein)
- mak16l (MAK16-like protein)
- mrt4 (mRNA turnover protein 4)
- nip7 (60S ribosome subunit biogenesis protein)
- ppan (brix domain-containing protein)

Further genes annotated to more specific terms (1):
DDB_G0284383

GO term: preribosome, large subunit precursor
A preribosomal complex consisting of 27SA, 27SB, and/or 7S pre-rRNA, 5S rRNA, ribosomal proteins including late-associating large subunit proteins, and associated proteins; a precursor of the eukaryotic cytoplasmic large ribosomal subunit.
Identifier: GO:0030687
Parent terms: is a preribosome
Child terms with annotated genes: Noc1p-Noc2p complex (1); Noc2p-Noc3p complex (1)
